Estradiol benzoate (EB)
Rattus norvegicus, miEAA, SM2miR mature

microRNAs (3):
rno-miR-29a-3p, rno-miR-29b-3p, rno-miR-29c-3p
